Organism: Homo sapiens
Source: Gene Ontology annotations
Aspect: molecular function
Evidence codes: IBA biological aspect of ancestor; IEA electronic annotation; ISS sequence or structural similarity

Genes annotated directly (1):
- PORCN (porcupine O-acyltransferase): enables, IEA; ISS; IBA

GO term: palmitoleoyltransferase activity
Catalysis of the transfer of a palmitoleoyl group, a 16-carbon monounsaturated fatty acid (C16:1), to an acceptor molecule.
Identifier: GO:1990698
Parent terms: is a acyltransferase activity, transferring groups other than amino-acyl groups
